ASF1A (Homo sapiens): relations recorded in curated interaction databases

ASF1A interacts with ANKLE2 (IntAct/BioGRID) [PMID 26496610]; ANLN (BioGRID) [PMID 34079125]; ARFGAP2 (IntAct/BioGRID) [PMID 26496610]; ARID1A (BioGRID) [PMID 34079125]; ARID1B (BioGRID) [PMID 34079125]; ARID2 (BioGRID) [PMID 34079125]; ARID5B (BioGRID) [PMID 34079125]; ARNT (BioGRID) [PMID 34079125]; ASF1B (IntAct/DIP/BioGRID/HPRD) [PMID 12842904, 22407294, 23075851, 24981860, 26167883, 26496610 and 2 more]; ATAD5 (BioGRID) [PMID 34079125]; ATG16L1 (BioGRID) [PMID 30196744]; BCOR (BioGRID) [PMID 34079125]; BCORL1 (BioGRID) [PMID 34079125]; BDP1 (BioGRID) [PMID 23602572]; BEND3 (BioGRID) [PMID 34079125]; BICRA (BioGRID) [PMID 34079125]; BIRC3 (BioGRID) [PMID 30948266]; BLM (BioGRID) [PMID 34079125]; BRCA1 (BioGRID) [PMID 34079125]; BRCA2 (BioGRID) [PMID 34079125]; BRD2 (IntAct/BioGRID) [PMID 27107014, 34079125]; BRF1 (BioGRID) [PMID 23602572]; BRF2 (BioGRID) [PMID 23602572]; BRIP1 (BioGRID) [PMID 34079125]; BTRC (BioGRID) [PMID 24700029].
ASF1A interacts with CABIN1 (IntAct/BioGRID) [PMID 23602572, 24981860, 26496610, 28514442, 33961781, 34079125]; CALD1 (BioGRID) [PMID 35271311]; CALML5 (IntAct/BioGRID) [PMID 24981860]; CAPZB (BioGRID) [PMID 35271311]; CASP8AP2 (BioGRID) [PMID 34079125]; CASZ1 (BioGRID) [PMID 34079125]; CBX2 (BioGRID) [PMID 34079125]; CCAR2 (BioGRID) [PMID 34079125]; CCNT1 (BioGRID) [PMID 34079125]; CDAN1 (IntAct/BioGRID) [PMID 22407294, 24981860, 26496610, 28514442, 33961781, 34079125]; CDCA2 (BioGRID) [PMID 34079125]; CDCA8 (BioGRID) [PMID 34079125]; CDIN1 (IntAct/BioGRID) [PMID 24981860, 26496610, 28514442, 33961781]; CENPB (IntAct/BioGRID) [PMID 26496610]; CENPC (BioGRID) [PMID 34079125]; CENPF (BioGRID) [PMID 34079125]; CHAF1A (IntAct/DIP/BioGRID/HPRD) [PMID 11897662, 19498464, 26167883, 34079125, 35831314]; CHAF1B (IntAct/DIP/BioGRID/HPRD) [PMID 11897662, 16980972, 24981860, 26167883, 34079125]; CHD6 (BioGRID) [PMID 34079125]; CHD7 (BioGRID) [PMID 34079125]; CHD8 (BioGRID) [PMID 34079125]; CHEK2 (HPRD) [PMID 11172707]; CLSPN (BioGRID) [PMID 34079125]; CMTR1 (BioGRID) [PMID 34079125]; COPB1 (IntAct/BioGRID) [PMID 26496610].
ASF1A interacts with CSTA (IntAct/BioGRID) [PMID 24981860]; CTTN (BioGRID) [PMID 35271311]; CUL1 (BioGRID) [PMID 24700029]; CUX1 (BioGRID) [PMID 34079125]; DAXX (DIP) [PMID 23075851]; DDX27 (BioGRID) [PMID 34079125]; DOT1L (BioGRID) [PMID 34079125]; E2F1 (BioGRID) [PMID 23602572]; E2F4 (BioGRID) [PMID 23602572]; E2F6 (BioGRID) [PMID 23602572]; ELF2 (BioGRID) [PMID 34079125]; ELL (BioGRID) [PMID 34079125]; EMSY (BioGRID) [PMID 34079125]; EP300 (BioGRID) [PMID 23602572]; EP400 (BioGRID) [PMID 34079125]; ESR1 (IntAct/BioGRID) [PMID 21217774, 31527615]; ESS2 (BioGRID) [PMID 34079125]; FABP5 (IntAct/BioGRID) [PMID 24981860]; FAS (BioGRID) [PMID 34917906]; FBXO38 (BioGRID) [PMID 30804394]; FIP1L1 (BioGRID) [PMID 34079125]; FOS (BioGRID) [PMID 23602572]; FOXK2 (BioGRID) [PMID 34079125]; GATAD2A (BioGRID) [PMID 34079125]; GATAD2B (BioGRID) [PMID 34079125].
ASF1A interacts with GSE1 (BioGRID) [PMID 34079125]; GTF2F1 (BioGRID) [PMID 34079125]; GTF2F2 (BioGRID) [PMID 34079125]; GTF3C1 (BioGRID) [PMID 23602572]; H3-3A (BIND/IntAct/DIP/BioGRID/HPRD) [PMID 14718166, 15664198, 18971269, 20504901, 23075851, 23828041 and 5 more]; H3-3B (BIND/IntAct/DIP/BioGRID/HPRD) [PMID 14718166, 15664198, 18971269, 20504901, 23075851, 23828041 and 5 more]; H3-4 (BIND/BioGRID/HPRD) [PMID 15664198, 17242207, 24209620]; H3C1 (BIND/IntAct/DIP/BioGRID/HPRD) [PMID 10759893, 14718166, 15664198, 18971269, 19410544, 19498464 and 13 more]; H3C10 (BIND/IntAct/DIP/BioGRID/HPRD) [PMID 10759893, 14718166, 15664198, 18971269, 19410544, 19498464 and 13 more]; H3C11 (BIND/IntAct/DIP/BioGRID/HPRD) [PMID 10759893, 14718166, 15664198, 18971269, 19410544, 19498464 and 13 more]; H3C12 (BIND/IntAct/DIP/BioGRID/HPRD) [PMID 10759893, 14718166, 15664198, 18971269, 19410544, 19498464 and 13 more]; H3C13 (IntAct/DIP) [PMID 26167883]; H3C14 (IntAct/DIP) [PMID 26167883]; H3C15 (IntAct/DIP) [PMID 26167883]; H3C2 (BIND/IntAct/DIP/BioGRID/HPRD) [PMID 10759893, 14718166, 15664198, 18971269, 19410544, 19498464 and 13 more]; H3C3 (BIND/IntAct/DIP/BioGRID/HPRD) [PMID 10759893, 14718166, 15664198, 18971269, 19410544, 19498464 and 13 more]; H3C4 (BIND/IntAct/DIP/BioGRID/HPRD) [PMID 10759893, 14718166, 15664198, 18971269, 19410544, 19498464 and 13 more]; H3C6 (BIND/IntAct/DIP/BioGRID/HPRD) [PMID 10759893, 14718166, 15664198, 18971269, 19410544, 19498464 and 13 more]; H3C7 (BIND/IntAct/DIP/BioGRID/HPRD) [PMID 10759893, 14718166, 15664198, 18971269, 19410544, 19498464 and 13 more]; H3C8 (BIND/IntAct/DIP/BioGRID/HPRD) [PMID 10759893, 14718166, 15664198, 18971269, 19410544, 19498464 and 13 more]; H4C1 (BIND/IntAct/DIP/BioGRID) [PMID 15664198, 19862764, 20393127, 21724829, 22407294, 23075851 and 8 more]; H4C11 (BIND/IntAct/DIP/BioGRID) [PMID 15664198, 19862764, 20393127, 21724829, 22407294, 23075851 and 8 more]; H4C12 (BIND/IntAct/DIP/BioGRID) [PMID 15664198, 19862764, 20393127, 21724829, 22407294, 23075851 and 8 more]; H4C13 (BIND/IntAct/DIP/BioGRID) [PMID 15664198, 19862764, 20393127, 21724829, 22407294, 23075851 and 8 more]; H4C14 (BIND/IntAct/DIP/BioGRID) [PMID 15664198, 19862764, 20393127, 21724829, 22407294, 23075851 and 8 more].
ASF1A interacts with H4C15 (BIND/IntAct/DIP/BioGRID) [PMID 15664198, 19862764, 20393127, 21724829, 22407294, 23075851 and 8 more]; H4C16 (BIND/IntAct/DIP/BioGRID) [PMID 15664198, 19862764, 20393127, 21724829, 22407294, 23075851 and 8 more]; H4C2 (BIND/IntAct/DIP/BioGRID) [PMID 15664198, 19862764, 20393127, 21724829, 22407294, 23075851 and 8 more]; H4C3 (BIND/IntAct/DIP/BioGRID) [PMID 15664198, 19862764, 20393127, 21724829, 22407294, 23075851 and 8 more]; H4C4 (BIND/IntAct/DIP/BioGRID) [PMID 15664198, 19862764, 20393127, 21724829, 22407294, 23075851 and 8 more]; H4C5 (BIND/IntAct/DIP/BioGRID) [PMID 15664198, 19862764, 20393127, 21724829, 22407294, 23075851 and 8 more]; H4C6 (BIND/IntAct/DIP/BioGRID) [PMID 15664198, 19862764, 20393127, 21724829, 22407294, 23075851 and 8 more]; H4C8 (BIND/IntAct/DIP/BioGRID) [PMID 15664198, 19862764, 20393127, 21724829, 22407294, 23075851 and 8 more]; H4C9 (BIND/IntAct/DIP/BioGRID) [PMID 15664198, 19862764, 20393127, 21724829, 22407294, 23075851 and 8 more]; HAT1 (IntAct/BioGRID) [PMID 24981860, 26496610, 28514442, 33961781, 35831314]; HCFC1 (BioGRID) [PMID 34079125]; HIRA (BIND/IntAct/DIP/BioGRID/HPRD) [PMID 15621527, 16980972, 17242207, 18378699, 19029251, 21414300 and 8 more]; HIVEP1 (BioGRID) [PMID 34079125]; HMG20A (BioGRID) [PMID 34079125]; HMGN2 (BioGRID) [PMID 34079125]; HNF1B (IntAct/BioGRID) [PMID 35140242]; HNRNPCL1 (BioGRID) [PMID 34079125]; HTATIP2 (BioGRID) [PMID 15073177]; INCENP (BioGRID) [PMID 34079125]; IPO4 (IntAct/BioGRID) [PMID 22407294, 26496610, 28514442, 29408485, 33961781, 35831314]; IPO7 (HPRD) [PMID 11470414]; IRF2BP2 (BioGRID) [PMID 34079125]; JUN (BioGRID) [PMID 23602572]; JUND (BioGRID) [PMID 23602572]; KAT8 (BioGRID) [PMID 29954236].
ASF1A interacts with KIF18B (BioGRID) [PMID 34079125]; KIF20B (BioGRID) [PMID 34079125]; KIF22 (BioGRID) [PMID 34079125]; KIF23 (BioGRID) [PMID 34079125]; KMT2A (BioGRID) [PMID 34079125]; KMT2B (BioGRID) [PMID 34079125]; KMT2D (BioGRID) [PMID 34079125]; LCOR (BioGRID) [PMID 34079125]; LENG8 (BioGRID) [PMID 34079125]; LIN28A (IntAct) [PMID 34816099]; LIN54 (BioGRID) [PMID 34079125]; LRIF1 (BioGRID) [PMID 34079125]; MAX (BioGRID) [PMID 23602572]; MCM2 (IntAct/DIP/BioGRID) [PMID 22407294, 23602572, 24981860, 25963833, 26167883, 28514442 and 2 more]; MCM4 (IntAct/BioGRID) [PMID 22407294, 28514442, 33961781]; MCM6 (IntAct/BioGRID) [PMID 22407294, 28514442, 33961781]; MCM7 (IntAct/BioGRID) [PMID 22407294, 28514442, 33961781]; MDC1 (BioGRID) [PMID 28943310]; MEF2D (BioGRID) [PMID 34079125]; MGA (BioGRID) [PMID 34079125]; MLLT6 (BioGRID) [PMID 34079125]; MMS22L (BioGRID) [PMID 21055984, 34079125]; MSL3 (BioGRID) [PMID 34079125]; MTA1 (BioGRID) [PMID 34079125]; MTA2 (BioGRID) [PMID 34079125].
ASF1A interacts with MYBL2 (BioGRID) [PMID 34079125]; MYC (BioGRID) [PMID 23602572]; NASP (BIND/IntAct/BioGRID) [PMID 15664198, 22407294, 24981860, 26496610, 28514442, 32296183 and 3 more]; NCOA6 (BioGRID) [PMID 34079125]; NCOR1 (BioGRID) [PMID 34079125]; NCOR2 (BioGRID) [PMID 34079125]; NELFA (BioGRID) [PMID 34079125]; NFRKB (BioGRID) [PMID 34079125]; NOP56 (BioGRID) [PMID 34079125]; NPAT (BioGRID) [PMID 34079125]; NR2C2 (BioGRID) [PMID 23602572]; NRF1 (BioGRID) [PMID 23602572]; NSD1 (BioGRID) [PMID 34079125]; NSD3 (BioGRID) [PMID 34079125]; NUMA1 (BioGRID) [PMID 34079125]; PAFAH1B2 (IntAct/HPRD) [PMID 16169070]; PAN2 (IntAct/BioGRID) [PMID 28514442, 33961781]; PAN3 (IntAct/BioGRID) [PMID 28514442, 33961781, 34079125]; PHB1 (BioGRID) [PMID 27025967]; PHF14 (BioGRID) [PMID 34079125]; PHF2 (BioGRID) [PMID 34079125]; PHF3 (BioGRID) [PMID 34079125]; PML (BioGRID) [PMID 23222847]; POGZ (BioGRID) [PMID 34079125]; POLR2A (BioGRID) [PMID 23602572].
ASF1A interacts with POLR3A (BioGRID) [PMID 23602572]; PPP1CA (IntAct/BioGRID) [PMID 26496610]; PPP1CB (IntAct/BioGRID) [PMID 26496610]; PPTC7 (IntAct/BioGRID) [PMID 28514442, 33961781]; PRDM2 (BioGRID) [PMID 34079125]; PRR3 (IntAct/BioGRID) [PMID 25416956, 32296183]; PTBP3 (IntAct) [PMID 22575643]; QSER1 (BioGRID) [PMID 34079125]; RADX (BioGRID) [PMID 34079125]; RAI1 (BioGRID) [PMID 34079125]; RBBP4 (IntAct/BioGRID) [PMID 15664198, 22407294, 26496610, 27705803, 28514442, 33961781 and 1 more]; RBBP7 (IntAct/BioGRID) [PMID 22407294, 24981860, 26496610, 27705803, 28514442, 33961781]; RECQL4 (BioGRID) [PMID 29229926]; RIF1 (IntAct/BioGRID) [PMID 24981860, 26496610, 28514442, 33961781, 34079125]; RNF169 (BioGRID) [PMID 34079125]; RREB1 (BioGRID) [PMID 34079125]; S100A14 (IntAct/BioGRID) [PMID 24981860]; SALL2 (BioGRID) [PMID 34079125]; SAP130 (BioGRID) [PMID 34079125]; SARS1 (BioGRID) [PMID 22863883]; SLU7 (BioGRID) [PMID 34079125]; SMARCA4 (BioGRID) [PMID 23602572]; SMARCB1 (BioGRID) [PMID 23602572]; SMARCC1 (BioGRID) [PMID 23602572]; SMARCC2 (BioGRID) [PMID 23602572].
ASF1A interacts with SOX6 (IntAct/BioGRID) [PMID 35140242]; SPEN (BioGRID) [PMID 34079125]; SPRR1B (IntAct/BioGRID) [PMID 24981860]; SPTBN2 (IntAct/BioGRID) [PMID 26496610]; SPTY2D1 (BioGRID) [PMID 34079125]; SRCAP (BioGRID) [PMID 34079125]; ST13 (BIND/BioGRID/HPRD) [PMID 15664198, 35831314]; STEEP1 (BioGRID) [PMID 34079125]; STRBP (BioGRID) [PMID 34079125]; SUGP1 (BioGRID) [PMID 34079125]; TAF1 (BIND/BioGRID/HPRD) [PMID 12093919, 20393127]; TASOR2 (BioGRID) [PMID 34079125]; TBCE (BioGRID) [PMID 34079125]; TCF20 (BioGRID) [PMID 34079125]; TEX10 (BioGRID) [PMID 34079125]; TFAP2A (BioGRID) [PMID 23602572]; TFAP2C (BioGRID) [PMID 23602572]; THOC2 (BioGRID) [PMID 34079125]; TLK1 (IntAct/BioGRID/HPRD) [PMID 11470414, 12660173, 16189514, 17940067, 28514442, 33961781 and 1 more]; TLK2 (IntAct/BioGRID) [PMID 11470414, 20016786, 24981860, 26496610, 28514442, 33323470 and 2 more]; TONSL (IntAct/BioGRID) [PMID 21055984, 21113133, 22407294, 28514442, 33961781, 34079125]; TP53 (BioGRID) [PMID 20308539]; TP73 (BioGRID) [PMID 20308539]; TPX2 (BioGRID) [PMID 34079125]; TRIM24 (BioGRID) [PMID 34079125].
ASF1A interacts with TRIM33 (BioGRID) [PMID 34079125]; TRIM67 (BioGRID) [PMID 36215168]; TRPS1 (BioGRID) [PMID 34079125]; TSEN34 (BioGRID) [PMID 34079125]; UBN1 (IntAct/BioGRID) [PMID 19029251, 22401310, 23602572, 24981860, 26496610, 28514442 and 2 more]; UBN2 (IntAct/BioGRID) [PMID 24981860, 26496610, 28514442, 33961781, 34079125]; VPS28 (IntAct/HPRD) [PMID 16169070]; WIZ (BioGRID) [PMID 34079125]; XRN2 (BioGRID) [PMID 34079125]; YEATS2 (BioGRID) [PMID 34079125]; ZC3H13 (BioGRID) [PMID 34079125]; ZDHHC17 (IntAct/BioGRID) [PMID 24705354]; ZMAT2 (BioGRID) [PMID 34079125]; ZMYM6 (BioGRID) [PMID 34079125]; ZNF174 (BioGRID) [PMID 34079125]; ZNF281 (BioGRID) [PMID 34079125]; ZNF362 (BioGRID) [PMID 34079125]; ZNF384 (BioGRID) [PMID 34079125]; ZNF512B (BioGRID) [PMID 34079125]; ZNF516 (BioGRID) [PMID 34079125]; ZNF536 (BioGRID) [PMID 34079125]; ZNF592 (BioGRID) [PMID 34079125]; ZNF644 (BioGRID) [PMID 34079125]; ZNF687 (BioGRID) [PMID 34079125]; ZRANB1 (BioGRID) [PMID 35944360].
ASF1A is in a complex with ASF1B (CORUM) [PMID 14718166, 15664198]; CDAN1 (CORUM) [PMID 22407294]; CHAF1A (CORUM) [PMID 14718166, 15664198]; CHAF1B (CORUM) [PMID 14718166, 15664198]; CHEK2 (CORUM) [PMID 15664198]; H3-3A (CORUM) [PMID 14718166]; H3-3B (CORUM) [PMID 14718166]; H3C1 (CORUM) [PMID 14718166, 15664198, 22407294]; H3C10 (CORUM) [PMID 14718166, 15664198, 22407294]; H3C11 (CORUM) [PMID 14718166, 15664198, 22407294]; H3C12 (CORUM) [PMID 14718166, 15664198, 22407294]; H3C2 (CORUM) [PMID 14718166, 15664198, 22407294]; H3C3 (CORUM) [PMID 14718166, 15664198, 22407294]; H3C4 (CORUM) [PMID 14718166, 15664198, 22407294]; H3C6 (CORUM) [PMID 14718166, 15664198, 22407294]; H3C7 (CORUM) [PMID 14718166, 15664198, 22407294]; H3C8 (CORUM) [PMID 14718166, 15664198, 22407294]; H4C1 (CORUM) [PMID 14718166, 22407294]; H4C11 (CORUM) [PMID 14718166, 22407294]; H4C12 (CORUM) [PMID 14718166, 22407294]; H4C13 (CORUM) [PMID 14718166, 22407294]; H4C14 (CORUM) [PMID 14718166, 22407294]; H4C15 (CORUM) [PMID 14718166, 22407294]; H4C16 (CORUM) [PMID 14718166, 22407294]; H4C2 (CORUM) [PMID 14718166, 22407294].
ASF1A is in a complex with H4C3 (CORUM) [PMID 14718166, 22407294]; H4C4 (CORUM) [PMID 14718166, 22407294]; H4C5 (CORUM) [PMID 14718166, 22407294]; H4C6 (CORUM) [PMID 14718166, 22407294]; H4C8 (CORUM) [PMID 14718166, 22407294]; H4C9 (CORUM) [PMID 14718166, 22407294]; HAT1 (CORUM) [PMID 14718166]; HIRA (CORUM) [PMID 14718166, 15664198]; IPO4 (CORUM) [PMID 14718166, 22407294]; NASP (CORUM) [PMID 14718166, 15664198]; RBBP4 (CORUM) [PMID 14718166]; ST13 (CORUM) [PMID 15664198].